# branched small intestinal villi

Organism: Mus musculus
Source: Mouse Genome Informatics, Mammalian Phenotype annotations of single-gene genotypes

atypical formation of branched tree-like structures in the tiny hair-like projections which protrude from the inside of the small intestine and contain blood vessels that capture digested nutrients that are absorbed through the intestinal wall; branching may occur in association with increased or ectopic epithelial proliferation

Genes whose perturbation gives this phenotype (1):
- Stx2 (syntaxin 2): Stx2<tm1Dcru>/Stx2<tm1Dcru> PMID:16710473

Identifier: MP:0014081
Synonyms: intestinal villous branching; intestinal villus branching
Parent terms: is a abnormal small intestinal villus morphology
